# blastoderm segmentation

Organism: Drosophila melanogaster
Source: Gene Ontology annotations
Aspect: biological process
Evidence codes: IDA direct assay; IMP mutant phenotype; ISS sequence or structural similarity; TAS traceable author statement

The hierarchical steps resulting in the progressive subdivision of the anterior/posterior axis of the embryo.

Genes annotated directly (21):
- Cdk4 (Cyclin-dependent kinase 4): involved in, IMP PMID:12586062
- sob (sister of odd and bowl): involved in, ISS PMID:8878683
- cnc (cap-n-collar): involved in, IMP PMID:10952900
- smo (smoothened): involved in, IMP PMID:8700230
- eve (even skipped): involved in, TAS PMID:11105896
- odd (odd skipped): involved in, IMP PMID:2120051
- slp1 (sloppy paired 1): involved in, TAS PMID:12027431
- D (Dichaete): involved in, IMP PMID:8951062; IMP PMID:8951082
- cad (caudal): involved in, IMP PMID:7743918
- upd1 (unpaired 1): involved in, TAS PMID:11746233
- cni (cornichon): involved in, IMP PMID:7540118
- kn (knot): involved in, TAS PMID:15221856
- Chi (Chip): involved in, TAS PMID:10751171
- HDAC1 (Histone deacetylase 1): involved in, IMP PMID:10359792
- hop (hopscotch): involved in, IMP PMID:12586062
- pnr (pannier): involved in, IMP PMID:10952895
- SelG (Selenoprotein G): involved in, IDA PMID:11493597
- kis (kismet): involved in, IMP PMID:10021337
- Stat92E (Signal-transducer and activator of transcription protein at 92E): involved in, IMP PMID:11746233
- dome (domeless): involved in, IMP PMID:11696329
- Doa (Darkener of apricot): involved in, IMP PMID:7926721

Further genes annotated to more specific terms (165):
rt, Dg, wls, nanos, grk, Vps25, spir, fs(1)M3, gcm, fz2, tej, run, Pat1, dsh, Rbsn-5, apt, capu, sfl, Cow, Ubx, mir-184, oc, fz, frc, rdx,
gus, hb, Rab6, tud, Dfd, lgs, Axn, tsh, dlp, arr, lost, IKKepsilon, aub, lsn, Dcr-1, sqh, bcd, cuff, caly, orb, egl, Ge-1, mira, Kr, Abd-B,
prd, armi, dlg1, aPKC, Kots, btz, disp, osk, pygo, par-1, Hsp83, smg, Apc2, psq, Pc, gt, Mkrn1, mago, hth, Chc, spn-E, pb, exu, gsb-n, stan,
Vps36, Ras85D, ftz, scrib, arm, sax, swa, fs(1)K10, Sry-delta, sgg, kni, tsu, tor, croc, SoxN, pum, CG7483, chic, CSN5, sqd, mael, fu, glo, Dsor1, btd,
rasp, tll, csw, Grip128, lilli, lic, spn-F, pan, rl, Hrb27C, hry, bru1, tsl, dally, AGO1, DCP2, stau, qin, jing, bowl, trk, l(2)gl, ci, cic, ksr,
tio, vls, mon2, SmD3, papi, Apc, DCP1, csul, AGO2, Khc, dos, didum, DCTN2-p50, msps, fs(1)N, Moe, baz, vas, en, rump, ems, hh, Pka-C1, nkd, clos,
Antp, Grip75, MED31, RasGAP1, gsb, Shc, Raf, cnk, wg, Tm1, Egfr, fs(1)h, Mer, sgl, Mad

Identifier: GO:0007350
Parent terms: is a embryonic pattern specification; is a segmentation
Child terms with annotated genes: tripartite regional subdivision (107); periodic partitioning (49); head segmentation (21); trunk segmentation (15)
